GO term: U2 snRNP
Species: Candida dubliniensis CD36
Database: Gene Ontology annotations
Description: A ribonucleoprotein complex that contains small nuclear RNA U2, a heptameric ring of Sm proteins, as well as several proteins that are unique to the U2 snRNP, most of which remain associated with the U2 snRNA both while the U2 snRNP is free or assembled into a series of spliceosomal complexes.
Identifier: GO:0005686
Synonyms: snRNP U2
Parent terms: is a spliceosomal snRNP complex
Aspect: cellular component
Evidence codes: IEA electronic annotation

Genes annotated directly: part of, IEA (7):
- SMD3 (mRNA splicing protein)
- CD36_85510 (uncharacterized protein)
- CD36_60460 (mRNA splicing protein)
- CD36_41270 (uncharacterized protein)
- CD36_33130 (mRNA splicing protein)
- SMD2 (mRNA splicing protein)
- CD36_18520 (mRNA splicing protein)
